Organism: Mus musculus
Source: MSigDB 2026.2.Mm, GO molecular function

Members (6):
- Oaz2 (ornithine decarboxylase antizyme 2)
- Azin2 (antizyme inhibitor 2)
- Odc1 (ornithine decarboxylase, structural 1)
- Azin1 (antizyme inhibitor 1)
- Oaz3 (ornithine decarboxylase antizyme 3)
- Oaz1 (ornithine decarboxylase antizyme 1)

Gene set: GOMF_ORNITHINE_DECARBOXYLASE_REGULATOR_ACTIVITY
ornithine decarboxylase regulator activity
Exact source: GO:0042979
